# ferritin receptor activity (GO:0070287)

Organism: Mus musculus
Source: miEAA, GO Annotations indirect mature

microRNAs (4):
- mmu-miR-7b-5p
- mmu-miR-17-5p
- mmu-miR-301b-3p
- mmu-miR-30e-5p
